microRNA set: regulation of neural retina development (GO:0061074)
Species: Mus musculus
Database: miEAA, GO Annotations indirect mature

microRNAs (2):
- mmu-miR-3109-3p
- mmu-miR-15a-5p
